Mouth Neoplasms
Homo sapiens, miEAA, miRWalk Diseases mature

microRNAs (9):
hsa-miR-125b-5p hsa-miR-596 hsa-miR-31-3p hsa-miR-31-5p hsa-miR-193a-3p hsa-miR-137-3p hsa-miR-153-3p hsa-miR-23a-3p hsa-miR-100-5p
